aspiration pneumonitis
Homo sapiens, Harmonizome dataset DISEASES Text-mining Gene-Disease Association Evidence Scores

A pneumonia that is defined as an acute lung injury after the inhalation of foreign material such as regurgitated acidic gastric contents, petroleum products and laxative oils. This syndrome occurs in patients who have a marked disturbance of consciousness such as that resulting from a drug overdose, seizures, a massive cerebrovascular accident, or the use of anesthesia. Aspiration of gastric contents results in a chemical burn of the tracheobronchial tree and pulmonary parenchyma, causing an intense parenchymal inflammatory reaction. The disesae has_symptom non-productive cough, has_symptom tachypnea, has_symptom bronchospasm, has_symptom bloody sputum, has_symptom frothy sputum, or has_symptom respiratory distress, 2-5 hrs after aspiration. (Human Disease Ontology, DOID_3240)

Set type: disease
Association: gene-disease associations from automated text-mining of biomedical literature
Measurement: association by text-mining

Genes (29):
- PPCS (phosphopantothenoylcysteine synthetase)
- HRH2 (histamine receptor H2)
- IFT80 (intraflagellar transport 80)
- CPVL (carboxypeptidase vitellogenic like)
- PNMA1 (PNMA family member 1)
- LY75 (lymphocyte antigen 75)
- ATP12A (ATPase H+/K+ transporting non-gastric alpha2 subunit)
- ATP4A (ATPase H+/K+ transporting subunit alpha)
- REXO1L1P (REXO1 like 1, pseudogene)
- KLHL27 (kelch like family member 27)
- ALB (albumin)
- H2AC20 (H2A clustered histone 20)
- H2AC19 (H2A clustered histone 19)
- H2AC18 (H2A clustered histone 18)
- MLN (motilin)
- CAT (catalase)
- PABPN1 (poly(A) binding protein nuclear 1)
- GAST (gastrin)
- FOLH1 (folate hydrolase 1)
- FLNC (filamin C)
- SELL (selectin L)
- GOT1 (glutamic-oxaloacetic transaminase 1)
- GOT2 (glutamic-oxaloacetic transaminase 2)
- GUSB (glucuronidase beta)
- ITGA2 (integrin subunit alpha 2)
- ICAM1 (intercellular adhesion molecule 1)
- MUC1 (mucin 1, cell surface associated)
- FLT1 (fms related receptor tyrosine kinase 1)
- TSPO (translocator protein)
